SUNITINIB
Homo sapiens, Probes & Drugs

Targets (342):
- AAK1: biochemical pActivity 7.96; cellular pActivity 7.34
- ABCB11: biochemical pActivity 4.4
- ABCG2: cellular pActivity 5.52
- ABL1 (ABL proto-oncogene 1, non-receptor tyrosine kinase): biochemical pActivity 6.08
- ABL2: biochemical pActivity 6.0
- ACHE (acetylcholinesterase (Yt blood group)): biochemical pActivity 5.23
- ADORA1: biochemical pActivity 5.19
- ADORA2A: biochemical pActivity 5.28
- ADORA3: biochemical pActivity 5.08
- ADRA1A: biochemical pActivity 6.38; cellular pActivity 6.38
- ADRA2A: biochemical pActivity 5.02; cellular pActivity 4.62
- ADRA2B: biochemical pActivity 5.36
- ADRA2C: biochemical pActivity 5.75
- ADRB1: biochemical pActivity 5.22
- ADRB2: biochemical pActivity 5.1
- AGTR1: biochemical pActivity 5.37
- AKT2: biochemical pActivity 5.57
- ALK: biochemical pActivity 6.77
- ANKK1: biochemical pActivity 6.51
- AR: biochemical pActivity 5.23
- AURKA: biochemical pActivity 5.77
- AURKB: biochemical pActivity 6.42
- AURKC: biochemical pActivity 6.66
- AVPR2 (arginine vasopressin receptor 2): biochemical pActivity 5.27
- AXL: biochemical pActivity 8.05
- BDKRB2: biochemical pActivity 5.6
- BLK: biochemical pActivity 7.19
- BMP2K: biochemical pActivity 7.84
- BMPR1B (bone morphogenetic protein receptor type 1B): biochemical pActivity 5.62
- BMPR2: biochemical pActivity 6.24
- BRD7: biochemical pActivity 4.96
- BRD9: biochemical pActivity 4.77
- BRSK1: biochemical pActivity 5.46
- BRSK2: biochemical pActivity 5.96
- BTK: biochemical pActivity 5.68
- BUB1: biochemical pActivity 5.46
- CACNA1C: cellular pActivity 4.1
- CACNA1D: cellular pActivity 4.48
- CACNA1F: cellular pActivity 4.48
- CACNA1S: cellular pActivity 4.48
- CAMK1 (calcium/calmodulin dependent protein kinase I): biochemical pActivity 6.01
- CAMK1D: biochemical pActivity 6.29
- CAMK1G: biochemical pActivity 6.36
- CAMK2A: biochemical pActivity 7.1
- CAMK2B: biochemical pActivity 5.85
- CAMK2D: biochemical pActivity 6.38
- CAMK2G: biochemical pActivity 6.16
- CAMK4: biochemical pActivity 6.05
- CAMKK1: biochemical pActivity 6.38
- CAMKK2: biochemical pActivity 5.82
- CCKAR: biochemical pActivity 5.17
- CDK14 (cyclin dependent kinase 14): biochemical pActivity 6.57
- CDK16: biochemical pActivity 6.82
- CDK17: biochemical pActivity 5.92
- CDK18: biochemical pActivity 5.77
- CDK3: biochemical pActivity 5.99
- CDK4: biochemical pActivity 5.46
- CDK5 (cyclin dependent kinase 5): biochemical pActivity 5.16
- CDK7: biochemical pActivity 6.48
- CDKL2: biochemical pActivity 5.96
- CDPK1: biochemical pActivity 5.89
- CHEK1: biochemical pActivity 6.52
- CHEK2: biochemical pActivity 8.0
- CHRM1: biochemical pActivity 5.69
- CHRM2: biochemical pActivity 5.14
- CHRM3: biochemical pActivity 5.79
- CHRNA4: biochemical pActivity 5.14
- CHUK: biochemical pActivity 6.28
- CILK1: biochemical pActivity 6.33
- CIT: biochemical pActivity 5.41
- CLK1 (CDC like kinase 1): biochemical pActivity 7.66
- CLK2: biochemical pActivity 7.7
- CLK4: biochemical pActivity 7.54
- CSF1R: inhibitor; biochemical pActivity 8.11; cellular pActivity 6.4; drug target
- CSNK1A1: biochemical pActivity 6.26
- CSNK1A1L (casein kinase 1 alpha 1 like): biochemical pActivity 6.26
- CSNK1D: biochemical pActivity 7.82
- CSNK1E (casein kinase 1 epsilon): biochemical pActivity 7.89
- CSNK1G1: biochemical pActivity 6.03
- CSNK1G2: biochemical pActivity 6.96
- CSNK1G3 (casein kinase 1 gamma 3): biochemical pActivity 6.62
- CSNK2A1: biochemical pActivity 7.09
- CSNK2A2: biochemical pActivity 6.43
- DAPK1 (death associated protein kinase 1): biochemical pActivity 6.92
- DAPK2: biochemical pActivity 6.82
- DAPK3 (death associated protein kinase 3): biochemical pActivity 7.33
- DCLK1: biochemical pActivity 6.43
- DCLK2: biochemical pActivity 5.57
- DCLK3: biochemical pActivity 6.96
- DDR1 (discoidin domain receptor tyrosine kinase 1): biochemical pActivity 5.7
- DDR2: biochemical pActivity 5.54
- DLK1: biochemical pActivity 8.2
- DRD1: biochemical pActivity 5.33
- DRD2: biochemical pActivity 5.94
- DRD3: biochemical pActivity 5.71
- DRD4: biochemical pActivity 6.96
- DSTYK: biochemical pActivity 5.89
- DYRK1A: biochemical pActivity 6.7
- DYRK1B: biochemical pActivity 5.64
- DYRK2: biochemical pActivity 6.17
- EDNRA (endothelin receptor type A): biochemical pActivity 5.08
- EGFR: biochemical pActivity 5.17
- EIF2AK2: biochemical pActivity 6.17
- EIF2AK4: biochemical pActivity 6.75
- EPHA3: biochemical pActivity 5.68
- EPHA5: biochemical pActivity 5.58
- EPHA6 (EPH receptor A6): biochemical pActivity 6.02
- EPHA7: biochemical pActivity 5.62
- EPHB1 (EPH receptor B1): biochemical pActivity 6.32
- EPHB4: biochemical pActivity 5.58
- EPHB6: biochemical pActivity 6.04
- ERCC2: biochemical pActivity 5.91
- ERN1: biochemical pActivity 6.22
- FER: biochemical pActivity 5.96
- FES: biochemical pActivity 6.02
- FGFR1: inhibitor; biochemical pActivity 6.08
- FGFR2 (fibroblast growth factor receptor 2): biochemical pActivity 6.24
- FGFR3: biochemical pActivity 6.52
- FGFR4: biochemical pActivity 5.68
- FGR: biochemical pActivity 6.56
- FLT1: inhibitor; biochemical pActivity 8.74
- FLT3: inhibitor; covalent; biochemical pActivity 8.19; cellular pActivity 7.52
- FLT4: inhibitor; biochemical pActivity 8.05
- FRK: biochemical pActivity 6.28
- FYN: biochemical pActivity 6.28
- GAK: biochemical pActivity 7.7
- GHSR: biochemical pActivity 5.14
- GRK1: biochemical pActivity 6.54
- GRK4: biochemical pActivity 6.85
- GRK5 (G protein-coupled receptor kinase 5): biochemical pActivity 6.08
- GRK6: biochemical pActivity 5.79
- GRK7: biochemical pActivity 6.75
- HCK: biochemical pActivity 6.06
- HIPK1: biochemical pActivity 7.26
- HIPK2: biochemical pActivity 7.51
- HIPK3: biochemical pActivity 7.39
- HIPK4: biochemical pActivity 6.8
- HRH1 (histamine receptor H1): biochemical pActivity 5.48
- HRH3: biochemical pActivity 6.06
- HTR1A: biochemical pActivity 5.15
- HTR2A: biochemical pActivity 7.02; cellular pActivity 5.33
- HTR2B: biochemical pActivity 6.8; cellular pActivity 5.28
- HTR2C: biochemical pActivity 5.65
- HTR3A: biochemical pActivity 5.48
- HTR5A (5-hydroxytryptamine receptor 5A): biochemical pActivity 5.0
- HTR6: biochemical pActivity 5.62
- HTT: biochemical pActivity 4.45
- HUNK: biochemical pActivity 6.3
- IGF1R: biochemical pActivity 5.58
- IKBKE: biochemical pActivity 6.21
- INSR: biochemical pActivity 6.3
- INSRR (insulin receptor related receptor): biochemical pActivity 6.37
- IRAK1: biochemical pActivity 7.85
- IRAK3: biochemical pActivity 6.03
- IRAK4: biochemical pActivity 6.38
- ITK: biochemical pActivity 7.89
- JAK1: biochemical pActivity 7.31
- JAK2: biochemical pActivity 6.39
- JAK3: biochemical pActivity 5.92
- KCND3: cellular pActivity 4.3
- KCNE1 (potassium voltage-gated channel subfamily E regulatory subunit 1): cellular pActivity 4.2
- KCNH2: biochemical pActivity 6.3; cellular pActivity 5.1
- KCNQ1: cellular pActivity 4.2
- KDR: inhibitor; biochemical pActivity 7.65; cellular pActivity 7.52
- KIT: inhibitor; biochemical pActivity 8.65; cellular pActivity 7.16
- KMT2A: biochemical pActivity 5.2
- LATS1 (large tumor suppressor kinase 1): inhibitor; biochemical pActivity 6.2
- LATS2 (large tumor suppressor kinase 2): inhibitor; biochemical pActivity 6.34
- LCK: biochemical pActivity 6.64
- LMNA (lamin A/C): biochemical pActivity 5.15
- LRRK2: biochemical pActivity 7.4
- LTK: biochemical pActivity 5.75
- LYN (LYN proto-oncogene, Src family tyrosine kinase): biochemical pActivity 6.42
- MAP2K1: biochemical pActivity 6.89
- MAP2K2: biochemical pActivity 6.96
- MAP2K3: biochemical pActivity 5.77
- MAP2K4: biochemical pActivity 6.16
- MAP2K5: biochemical pActivity 6.4
- MAP2K6: biochemical pActivity 5.28
- MAP3K11: biochemical pActivity 5.89
- MAP3K12: biochemical pActivity 7.0
- MAP3K13: biochemical pActivity 7.02
- MAP3K15: biochemical pActivity 5.89
- MAP3K19: biochemical pActivity 7.77
- MAP3K2: biochemical pActivity 7.24
- MAP3K3: biochemical pActivity 6.66
- MAP3K4: biochemical pActivity 5.4
- MAP3K7: biochemical pActivity 7.03
- MAP3K9: biochemical pActivity 5.47
- MAP4K1: biochemical pActivity 7.8
- MAP4K2: biochemical pActivity 7.48
- MAP4K3: biochemical pActivity 6.75
- MAP4K4: biochemical pActivity 6.85
- MAP4K5: biochemical pActivity 7.25
- MAPK10: biochemical pActivity 5.37
- MAPK7: biochemical pActivity 5.0
- MAPK9: biochemical pActivity 5.62
- MARK1: biochemical pActivity 5.92
- MARK2: biochemical pActivity 6.51
- MARK3: biochemical pActivity 6.39
- MARK4: biochemical pActivity 5.44
- MAST1: biochemical pActivity 6.7
- MATK: biochemical pActivity 5.11
- MC3R: biochemical pActivity 5.11
- MELK: biochemical pActivity 6.46
- MEN1: biochemical pActivity 5.2
- MERTK: biochemical pActivity 7.58
- MET: inhibitor; biochemical pActivity 5.33; cellular pActivity 5.35
- MINK1: biochemical pActivity 7.54
- MKNK1 (MAPK interacting serine/threonine kinase 1): biochemical pActivity 5.41
- MKNK2: biochemical pActivity 5.24
- MLNR: biochemical pActivity 5.14
- MUSK: biochemical pActivity 6.31
- MYLK: biochemical pActivity 6.55
- MYLK2 (myosin light chain kinase 2): biochemical pActivity 7.31
- MYLK3: biochemical pActivity 7.64
- MYLK4: biochemical pActivity 7.82
- MYO3A: biochemical pActivity 5.51
- MYO3B: biochemical pActivity 5.35
- NEK2: biochemical pActivity 5.85
- NEK7: biochemical pActivity 5.39
- NIM1K: biochemical pActivity 6.07
- NPY1R: biochemical pActivity 5.16
- NQO2: biochemical pActivity 5.4
- NR1H4: biochemical pActivity 5.48
- NTRK1 (neurotrophic receptor tyrosine kinase 1): biochemical pActivity 7.0
- NTRK2: biochemical pActivity 6.23
- NTRK3: biochemical pActivity 5.29
- NUAK1: biochemical pActivity 7.32
- NUAK2: biochemical pActivity 6.82
- OPRD1: biochemical pActivity 5.77
- OPRK1: biochemical pActivity 4.99
- OPRM1: biochemical pActivity 5.31
- OXSR1: biochemical pActivity 6.28
- PAK3: biochemical pActivity 7.8
- PAK4: biochemical pActivity 5.94
- PAK5: biochemical pActivity 6.19
- PAK6: biochemical pActivity 5.62
- PDE3A: biochemical pActivity 4.75
- PDE4D: biochemical pActivity 5.01
- PDGFRA: biochemical pActivity 7.1; cellular pActivity 8.0
- PDGFRB: inhibitor; biochemical pActivity 8.15; cellular pActivity 5.93
- PDPK1: biochemical pActivity 5.46
- PDXK: biochemical pActivity 5.22
- PGR: biochemical pActivity 5.77
- PHKG1 (phosphorylase kinase catalytic subunit gamma 1): biochemical pActivity 8.26
- PHKG2: biochemical pActivity 7.82
- PIK3CA: biochemical pActivity 4.96
- PIK3CD (phosphatidylinositol-4,5-bisphosphate 3-kinase catalytic subunit delta): biochemical pActivity 4.92
- PIK3CG: biochemical pActivity 4.89
- PIM2: biochemical pActivity 5.3
- PIM3: biochemical pActivity 5.62
- PIP4K2B: biochemical pActivity 7.41
- PIP5K1A: biochemical pActivity 5.27
- PKN1: biochemical pActivity 6.15
- PKN2: biochemical pActivity 5.89
- PKNB: biochemical pActivity 7.06
- PLK2: biochemical pActivity 5.33
- PLK4: biochemical pActivity 6.72
- PRKAA1 (protein kinase AMP-activated catalytic subunit alpha 1): biochemical pActivity 7.5
- PRKAA2 (protein kinase AMP-activated catalytic subunit alpha 2): biochemical pActivity 7.05
- PRKAB1: biochemical pActivity 7.21
- PRKAB2 (protein kinase AMP-activated non-catalytic subunit beta 2): biochemical pActivity 7.21
- PRKAG1: biochemical pActivity 7.21
- PRKAG2: biochemical pActivity 7.21
- PRKAG3: biochemical pActivity 7.21
- PRKCA: biochemical pActivity 5.22
- PRKCQ: biochemical pActivity 5.37
- PRKD1: biochemical pActivity 6.51
- PRKD2: biochemical pActivity 6.42
- PRKD3 (protein kinase D3): biochemical pActivity 6.55
- PRP4K: biochemical pActivity 6.41
- PTK2: biochemical pActivity 6.28
- PTK2B: biochemical pActivity 7.09
- PTK6 (protein tyrosine kinase 6): biochemical pActivity 5.34
- RET (ret proto-oncogene): inhibitor; biochemical pActivity 8.8; cellular pActivity 6.0
- RIOK1: biochemical pActivity 7.46
- RIOK2: biochemical pActivity 7.31
- RIOK3: biochemical pActivity 5.42
- RIPK1: biochemical pActivity 6.43
- RIPK4: biochemical pActivity 5.68
- ROCK1: biochemical pActivity 6.34
- ROCK2: biochemical pActivity 6.85
- RPS6KA1 (ribosomal protein S6 kinase A1): biochemical pActivity 6.54
- RPS6KA2: biochemical pActivity 7.24
- RPS6KA3: biochemical pActivity 6.24
- RPS6KA4: biochemical pActivity 6.24
- RPS6KA5: biochemical pActivity 6.6
- RPS6KA6: biochemical pActivity 5.62
- RPS6KB1: biochemical pActivity 7.01
- SBK1: biochemical pActivity 6.7
- SBK3 (SH3 domain binding kinase family member 3): biochemical pActivity 5.72
- SCN5A: biochemical pActivity 4.6; cellular pActivity 4.57
- SGK3: biochemical pActivity 6.66
- SIK1: biochemical pActivity 5.5
- SIK2: biochemical pActivity 6.24
- SLC22A1: cellular pActivity 5.21
- SLC29A1: biochemical pActivity 5.3
- SLC6A2: biochemical pActivity 5.76
- SLC6A3: biochemical pActivity 5.46
- SLC6A4: biochemical pActivity 6.29
- SLK (STE20 like kinase): biochemical pActivity 7.17
- SNRK: biochemical pActivity 6.19
- SRC (SRC proto-oncogene, non-receptor tyrosine kinase): biochemical pActivity 5.68
- SRPK1: biochemical pActivity 6.6
- SRPK2: biochemical pActivity 6.72
- SRPK3: biochemical pActivity 7.23
- STK10 (serine/threonine kinase 10): biochemical pActivity 7.72
- STK11: biochemical pActivity 7.42
- STK16: biochemical pActivity 6.6
- STK17A: biochemical pActivity 9.0
- STK17B (serine/threonine kinase 17b): biochemical pActivity 6.96
- STK24: biochemical pActivity 7.2
- STK25: biochemical pActivity 6.54
- STK26: biochemical pActivity 6.47
- STK3: biochemical pActivity 7.25
- STK33: biochemical pActivity 7.77
- STK35 (serine/threonine kinase 35): biochemical pActivity 5.89
- STK38: biochemical pActivity 6.39
- STK38L: biochemical pActivity 6.01
- STK39: biochemical pActivity 6.85
- STK4: biochemical pActivity 7.36
- TAOK1: biochemical pActivity 6.05
- TAOK3: biochemical pActivity 6.68
- TBK1: biochemical pActivity 6.92
- TBXA2R (thromboxane A2 receptor): biochemical pActivity 5.04
- TIE1: biochemical pActivity 5.41
- TLK1: biochemical pActivity 6.13
- TLK2: biochemical pActivity 6.48
- TNIK (TRAF2 and NCK interacting kinase): biochemical pActivity 7.6
- TNK1: biochemical pActivity 6.17
- TNK2: biochemical pActivity 5.08
- TNKS2: biochemical pActivity 5.05
- TSSK1B (testis specific serine kinase 1B): biochemical pActivity 5.2
- TTK: biochemical pActivity 7.2
- TYK2: biochemical pActivity 5.8
- TYRO3: biochemical pActivity 7.31
- ULK1: biochemical pActivity 7.64
- ULK2: biochemical pActivity 7.89
- ULK3: biochemical pActivity 7.38
- WEE1: biochemical pActivity 5.96
- YES1: biochemical pActivity 6.92
